SENP1 (Homo sapiens): relations recorded in curated interaction databases

SENP1 interacts with ABTB2 (BioGRID) [PMID 33961781]; APC (IntAct/BioGRID) [PMID 26496610]; APP (BioGRID) [PMID 21244100, 21832049]; ARL11 (IntAct/BioGRID) [PMID 28514442, 33961781]; ARRB2 (BioGRID) [PMID 25425640]; BAG3 (BioGRID) [PMID 23824909]; BLK (IntAct/BioGRID) [PMID 28514442]; BRINP3 (BioGRID) [PMID 33961781]; CAV3 (BioGRID) [PMID 21362625]; CDC42 (BioGRID) [PMID 31871319]; CFAP184 (BioGRID) [PMID 33961781]; CFTR (IntAct) [PMID 36012204]; CHD3 (BioGRID) [PMID 30082317]; COLEC10 (BioGRID) [PMID 33961781]; COP1 (BioGRID) [PMID 33961781]; DCPS (BioGRID) [PMID 29478914]; DDX39A (BioGRID) [PMID 32393512]; DERL1 (BioGRID) [PMID 34079125]; DKK3 (BioGRID) [PMID 33961781]; DNAJC1 (BioGRID) [PMID 33957083]; DTX2 (BioGRID) [PMID 35198878]; ECEL1 (BioGRID) [PMID 33961781]; EGLN3 (BioGRID) [PMID 26972000]; ELAVL1 (BioGRID) [PMID 19322201]; EMD (BioGRID) [PMID 34079125].
SENP1 interacts with F9 (IntAct/BioGRID) [PMID 28514442, 33961781]; FBLN5 (BioGRID) [PMID 33961781]; FHIP1B (IntAct) [PMID 34882091]; GATA1 (BioGRID) [PMID 35342335]; GCM1 (BioGRID) [PMID 21791615]; HDAC1 (BioGRID/HPRD) [PMID 15199155]; HDAC2 (BioGRID) [PMID 22493095]; HDAC4 (BioGRID) [PMID 20079608, 31040226]; HERC2 (BioGRID) [PMID 25476789]; HIPK1 (BioGRID) [PMID 18219322]; HIPK2 (BioGRID) [PMID 16253240]; HNF4A (BIND) [PMID 14988562]; HNRNPL (BioGRID) [PMID 28611215]; HRAS (IntAct) [PMID 30194290]; IL13RA2 (IntAct/BioGRID) [PMID 28514442, 33961781]; IRAK2 (BioGRID) [PMID 33961781]; ISG15 (BioGRID) [PMID 16009940]; KCNK1 (BIND/HPRD) [PMID 15820677]; KDF1 (BioGRID) [PMID 32239614]; KIF14 (BioGRID) [PMID 31586073]; KPNB1 (IntAct/BioGRID) [PMID 26496610]; KRAS (IntAct/BioGRID) [PMID 30194290]; LMNA (IntAct/BioGRID) [PMID 22412018, 24927568, 29568061, 32344865, 34079125]; LMNB1 (BioGRID) [PMID 34079125]; LRP1 (IntAct/BioGRID) [PMID 28514442, 33961781].
SENP1 interacts with LY6G5B (BioGRID) [PMID 33961781]; LZTS2 (BioGRID) [PMID 29395067]; NACC1 (BioGRID) [PMID 25891951]; NIN (BioGRID) [PMID 28718761]; NLE1 (BioGRID) [PMID 37689310]; NRAS (IntAct) [PMID 30194290]; NUP107 (BioGRID) [PMID 24927568]; NUP153 (IntAct/BioGRID) [PMID 26496610]; NUP155 (BioGRID) [PMID 34079125]; NUP43 (BioGRID) [PMID 24927568, 26912792, 32344865, 37689310]; NUP50 (BioGRID) [PMID 34079125]; OTUB2 (BioGRID) [PMID 30472188]; OTULINL (BioGRID) [PMID 31056421]; PARP1 (BioGRID) [PMID 19622798]; PHF12 (BioGRID) [PMID 26841866]; PIAS3 (BioGRID) [PMID 30082317]; PIAS4 (BioGRID) [PMID 33961781]; PIM1 (BioGRID) [PMID 28620180]; PML (BioGRID) [PMID 21098080]; PRDM1 (BioGRID) [PMID 21722636]; PRG2 (BioGRID) [PMID 33961781]; PRKN (BioGRID) [PMID 35256949]; PROZ (IntAct/BioGRID) [PMID 28514442, 33961781]; PTH2R (BioGRID) [PMID 33961781]; PTPN1 (BioGRID) [PMID 32877691].
SENP1 interacts with RABGAP1 (BioGRID) [PMID 16608850]; RAC1 (BioGRID) [PMID 31871319]; RAC2 (BioGRID) [PMID 31871319]; RAC3 (BioGRID) [PMID 31871319]; RANBP2 (BioGRID) [PMID 22194619]; RANGAP1 (IntAct/DIP/BioGRID) [PMID 16553580, 17099698, 21930380, 25027693, 25412743, 27344494 and 1 more]; RHOA (BioGRID) [PMID 31871319]; RHOD (BioGRID) [PMID 31871319]; RHOF (BioGRID) [PMID 31871319]; RHOG (BioGRID) [PMID 31871319]; RHOJ (BioGRID) [PMID 31871319]; RIGI (BioGRID) [PMID 32513696]; RIPK4 (IntAct/BioGRID) [PMID 26972000]; RND2 (BioGRID) [PMID 31871319]; RNF4 (BioGRID) [PMID 29180619]; RPL11 (BioGRID) [PMID 30024791]; RUVBL2 (BioGRID) [PMID 16699503, 20603076]; SCARA3 (BioGRID) [PMID 26186194, 33961781]; SEC61B (BioGRID) [PMID 34079125]; SEC62 (BioGRID) [PMID 34079125]; SIRT6 (IntAct/BioGRID) [PMID 28514442]; SKAP1 (BioGRID) [PMID 33961781]; SKP2 (IntAct/BioGRID) [PMID 28514442, 33961781]; SLC25A46 (BioGRID) [PMID 32877691]; SLFN11 (BioGRID) [PMID 33536335].
SENP1 interacts with SNAI2 (BioGRID) [PMID 30612578]; SNRNP40 (BioGRID) [PMID 37689310]; SP100 (BioGRID) [PMID 22878415]; SP3 (BIND) [PMID 15546615]; SSR1 (BioGRID) [PMID 34079125]; ST7 (BioGRID) [PMID 29395067]; STYK1 (BioGRID) [PMID 33961781]; SUMO1 (IntAct/DIP/BioGRID) [PMID 15896780, 16553580, 16608850, 17000875, 17099698, 22878415 and 2 more]; SUMO2 (IntAct/DIP/BioGRID) [PMID 16553580, 17000875, 17099698, 22878415, 32296183]; SUMO3 (BIND/IntAct/BioGRID) [PMID 16553580, 16608850, 22878415]; SYNE3 (BioGRID) [PMID 34079125]; TBX5 (BioGRID) [PMID 35182466]; TDRKH (BioGRID) [PMID 33961781]; TIPARP (BioGRID) [PMID 35439318]; TMT1A (BioGRID) [PMID 34079125]; TP53 (BioGRID) [PMID 19339993]; TRIM66 (BioGRID) [PMID 31753913]; TRMT1 (IntAct/BioGRID) [PMID 28514442]; TXN (BioGRID) [PMID 18219322]; UBE2I (IntAct/BioGRID) [PMID 26496610]; UBE2K (BioGRID) [PMID 21098080]; USP25 (BioGRID) [PMID 18538659]; USP28 (BioGRID) [PMID 30622440]; USP7 (BioGRID) [PMID 36243803]; WDR5 (BioGRID) [PMID 37689310].
SENP1 interacts with ZNF420 (BioGRID) [PMID 25691462].